Organism: Arabidopsis thaliana
Source: Plant Cistrome DAP-seq (O'Malley et al. 2016)
Assay: DAP-seq on native, methylated leaf genomic DNA
Peaks: 6453
Target rule: peak summit from 1,000 bp upstream to 200 bp downstream of the gene start

Genes with a peak near their start (2572):
AT2G11773, AT2G41120, AT5G53230, AT5G42430, AT5G60840, AT2G32070, AT1G65483, AT3G57990, AT1G73620, LSM6B, RPS18C, CLE10, AT1G77730, AT1G27490, AT3G49601, SEC5B, CYP86C1, AT1G30350, AT4G12050, AT1G32810, LARP1c, KEA2, AT2G33630, VIP2, AT1G60360,
AT3G43574, AT3G58260, AT2G44430, MIR319c, AT4G08510, TUA3, SPP2, AT1G27280, AT3G43230, AT3G46901, SYP61, AT1G65481, PAP17, AT5G41530, AT5G16160, LCD1, AT2G32795, RBOHA, IQD1, AT4G34320, AT2G21130, AT3G10030, GRP23, HB33, AT1G57830,
AT3G30370, AT5G22340, CIPK20, NAC065, AT2G26490, IAA29, PMSR3, AT3G01316, PP2A, AT5G37230, AT3G45190, CPSF73-I, AT4G00232, AT4G35120, AT1G18950, AT4G37100, AT5G14050, AT3G52330, HB24, PUM14, AT1G06020, UPL6, NMD3, AT1G60370, AT5G11130,
AT3G11740, SKIP5, AT1G27300, WNK10, AT5G05010, AT5G26610, AT4G30260, AT5G59230, CYP71A21, AT5G66815, AT5G57820, EXO70F1, TAS3, SYCO ARATH, AT3G51190, TRM18, AT1G78810, CYP712A2, ITPK1, FDM4, MC9, AT1G52990, AT2G47200, AT5G15510, AT3G60790,
AT3G53440, AT1G10490, AT1G68580, MIR160a, AT1G44080, AHL22, AT1G40083, AT5G49210, AT3G03330, AT2G38390, AT3G02190, AT4G13266, AT1G17790, ADA2A, AT5G36130, GATA16, RABA5d, NTRA, LDL3, AT1G74456, NDB4, AT1G75580, NAS2, RPT2b, AT3G02832,
AT3G20690, AT3G29070, AT2G33650, AT4G04690, AT1G44674, MGT4, AT3G50845, AT4G05620, AT3G15040, TAP46, AT5G35698, ASG2, AT-IE, AT1G30710, AT3G54085, PIMT1, CNGC7, AT5G62760, AT2G15930, CYP96A9, AT3G51120, PUB22, AT2G04790, AT3G49480, AT4G35510,
NAC014, ZF3, AT3G06950, AT2G37310, AT3G58960, AT3G17520, AT4G00040, AT2G33190, AT5G56820, AT1G56385, AT4G37860, EMB3120, AT2G42450, PDE247, AT1G74530, AT3G17620, AT3G61100, AT2G42460, LUT1, LINC2, AT4G31040, AT5G38720, AT1G71350, emb2171, STRS2,
AT2G32820, AT3G20710, AT3G50825, AT5G02050, ML3, AtSPO22, AT1G61640, AT1G30475, AT1G54890, AT3G15550, AT5G64420, AT4G38932, AT1G70420, AT2G24680, AT2G27700, AT5G26850, GH9B9, AT3G01410, AHL20, PLIM2c, AGL24, SNRNP-G, AT5G40520, SGS3, AT2G41445,
AT4G14300, AT5G46560, HD2B, ULT2, AT2G22650, EMB2770, SR, NRP2, AT3G11780, AT5G16090, AT2G30930, P1R1, CPK13, AT5G17930, AT5G59350, CYP86A8, AT2G38150, AT5G39880, AT5G12220, AT1G19376, AT4G37820, AT3G09380, AT3G44810, AT2G39610, AT3G17530,
PIP5K2, AT5G25340, AT4G40070, AT1G31400, AT5G15750, AT3G09630, EMB2745, NRPD2A, AT4G25320, AT5G09830, AT2G18721, UMAMIT17, AT5G37200, AT5G51980, AT2G30680, AT5G63952, AT5G41870, AT3G20720, AT1G33890, AT1G07500, SMG7, AT1G26750, SWEET7, AT4G22870, AT2G20330,
AT4G10680, AT3G56610, AT1G04210, GEX3, AT2G17710, AT2G35744, AT5G52790, TCP4, TIP4;1, AT5G05720, APG8A, AT1G79010, AT3G13277, AT5G37280, AT1G64050, DUF2, AT3G57790, AT3G06690, AT3G59340, AT3G19630, AT3G18210, CBP20, AT1G22060, AT4G02465, eIFiso4G2,
GDU2, AT4G30030, AT4G14450, AT4G29600, SYP73, AT1G17430, AT5G06940, AT1G23780, PFS2, ATMDAR2, AT5G19970, DRNL, RRA2, MIF1, AT1G29418, AT1G53543, AT5G09380, SEP3, AT1G36756, AT3G46810, AT1G52590, AT3G24612, NAC062, RPL3B, YUC7,
AT3G49910, AT2G17360, AT3G13160, AT3G06240, AT3G13350, LBD19, AT5G30490, MIR852, AT3G12775, AT5G10150, DOF2.4, AT3G26390, FOA1, AT4G02040, AT5G30495, AT4G10200, AT3G45400, AT2G17960, DEK1, CYCT1;4, AT2G48160, AT2G45870, AT2G39600, AT2G40116, CIL,
NRPB8B, AT4G18375, PAI3, SHN1, AT2G27590, IQD7, NAC027, AT3G62330, RGD3, UBQ1, AT1G62270, AT1G32583, NAT12, AT3G18790, AT4G22980, AT3G58700, AT1G05920, AT4G14345, AT3G42060, AT4G01640, AT1G79070, PRP3, MUB2, AT4G31880, DUT1,
AT5G57120, AT4G14330, AT5G43570, AT2G23348, AT2G11651, AT1G67130, ALG12, AT5G08090, AT1G32375, AT3G52072, AT3G56780, MIF3, AT1G17010, AT1G65220, AT3G44760, RACK1B_AT, STZ, AT3G06220, AT1G32620, AT1G29965, AT5G10900, AT2G05765, UBC12, HTR11, ATARCA,
AT2G32310, AT4G12700, YAO, AT1G20290, AT1G21470, GR-RBP2, AT1G35516, AT4G39200, AT1G30080, PIP3, AT1G19373, AT1G47940, SMAP1, AT1G06200, SDG20, AT1G73710, AT5G60670, MAC5A, AT4G01960, AT4G36550, AT5G59900, AT1G60070, NF-YB1, AT1G24080, AT1G28760,
SYP23, AT1G22403, ZCF61, MUR3, AT1G12960, AT2G18010, AT2G07042, AT5G07740, AT5G45190, AT4G00315, IMPA-9, AT4G03220, GDPD6, UMAMIT6, AGO6, AT1G23280, AT4G03298, TBL15, AT3G16600, AT3G58440, NUDT22, AT1G48730, HEMC, GSTU9, RPL23AB,
AT3G44510, AT3G19360, AT1G76400, AT5G37290, AT1G01920, AT1G40390, RPS2, OPT2, AT2G25450, AT2G21440, AT3G18720, emb1379, AT4G16030, AT1G61730, FPS2, AT1G08120, EMB2773, GSTU13, EMB1687, AT5G17440, AT5G28150, AT3G62360, AT3G18215, PRA1.G2, AT3G52580,
AT4G16165, AT2G26135, AT1G23410, AT1G76600, AT5G59070, AT4G29630, AGL65, AT1G48160, I-2, AT5G40490, AT5G43490, TOZ, SLT1, AT5G14730, G18E, AT2G29210, UPF3, AT1G15930, CA1, CSTF77, AT5G25320, AT2G22520, AT3G56030, AT3G46050, AT4G12670,
AT5G35230, AT1G55590, AT3G52480, AT4G00130, RPK2, AT1G19990, RRA1, LAS1, AT3G01630, AT5G65120, ELF8, AT3G10540, AT3G52790, AT4G17700, AT1G29480, AT4G04110, AT3G12190, AT1G79640, AT3G49540, GAE5, OBP1, AT4G23530, HTA6, AT4G18372, AT3G49730,
AT1G49150, LpxD2, AT2G41650, DRL1, EMB2656, ORP4A, AT3G19870, AT5G05990, MED21, AT5G39020, AT1G03810, AT3G43110, AT5G22440, AT4G03290, GYRA, AT1G30440, OLI2, AT3G53640, RTNLB3, TPR15, AT4G21720, MIR829, AT1G06730, NDB1, AXR4,
RPL12-B, AT4G04760, AT5G60030, RPS15, AT1G73510, AT3G56770, AT2G45860, AT4G10925, AT5G35753, RPS5A, AT3G22660, FRA1, AT3G50370, SVB, AT5G16130, ARP2, U2A', AT1G21440, AT5G38760, AT5G17900, AT5G16640, AT4G33370, SYD, AT1G09665, AT3G04997,
AT5G25580, SBT4.12, AT4G02555, EXO70G2, AT1G06170, AT3G61360, AT3G18640, AT3G44240, AT3G61980, AT1G08350, RTFL15, ATERDJ2B, AT4G05475, XRN2, CYP71B30P, AT1G24220, AT2G28320, ECT2, AT3G18840, AT5G54531, AT1G10390, AT4G03340, AT5G22450, CSLA10, AT5G56400,
AT4G21010, UBP21, Tic20-V, AT5G53490, AT1G19010, AT3G22350, AT5G60560, HVA22B, ASG4, AT5G26360, AT4G21620, RPL18, AT5G10110, AT3G55020, AT5G07360, CHI, AT1G74050, AT4G30760, AT1G69060, GolS10, CAC1, AT2G39400, AT2G19910, AT4G05380, AT5G53620,
AT3G11470, AT1G66100, AT1G07135, CVL1, TIM23-2, AT1G60640, AT3G01322, ANX2, AT3G15350, AT3G02555, AT3G28280, MEE26, AT1G07175, KIPK, AT5G54450, MIR774a, NGA1, AT1G48530, MLH1, CPK17, AT3G46360, OMR1, MSD1, STY8, PAB1,
AT4G36032, VTE1, AT4G10695, OTC, AT5G55450, AT5G65685, AT1G55152, AT1G15010, AT4G10740, PP2A-2, AT5G41780, AT2G47890, AT3G45800, NEET, MED32, COR15A, AT2G22425, AT3G26430, TAF8, AT3G19080, AT4G17410, AT3G28900, AT3G28630, ARI9, AT2G43270,
AT3G03290, AT1G80850, BPC7, AT2G29430, AT4G11570, AT2G41170, WR3, TPS02, AT4G04370, PHB5, AT3G45560, AT5G54780, TUA5, AT5G65340, UAH, AT1G73530, AT1G47497, AT5G16470, SNOR37-2, MRB1, SAG24, C2, PDF2, AGL30, AT1G79290,
AT4G29970, AT5G03980, AT5G53144, AT5G63350, AT4G05270, AT4G28440, AGL21, AT1G55660, AT2G20410, RBP47C', AT1G10385, BGAL9, AT3G47590, AT5G21005, AT5G40040, AT5G63220, FTSZ1-1, AT1G49450, AT4G22505, AT2G16225, AT3G08610, AT4G30370, AT1G70944, AT1G35500, COQ3,
AT1G54840, UMAMIT25, MYB39, AT3G24330, WNK7, AT4G12090, DRS1, EDA7, AT2G41312, LUH, AT4G04480, OTLD1, AT2G03630, AT3G07400, AT3G28040, CSDP1, PRA1.B4, AGL18, AT1G23149, SWEET10, AT5G43390, AT3G52990, SUVR4, emb2726, AT4G11580,
AT2G36150, GATA13, AT1G23724, AT1G47578, MIR166g, AT1G15680, CLE40, emb1974, LON4, AT2G24617, AT1G50910, AT5G40150, DAA1, BON3, TRM9, AT5G43140, GPAT1, CLC-A, AT3G11590, AT5G02930, AT4G02840, RPL34, AT3G17450, RSH3, AT4G20810,
AT3G03930, AT4G19070, AT2G47330, CLE5, EMB2777, RTH, AT5G62950, AT3G28500, CPK14, AGL17, AT4G08580, SGA2, RPL5B, ESC, AT3G27835, AT5G11850, CDPK9, NAP57, AT2G10560, AT1G26940, OFP4, ASHR2, AT5G63630, AT3G55930, AT1G10440,
SNOR111, AT5G27120, BGLU13, HEB2, AT5G39590, AT4G38781, AT3G43710, CP29, EIF4G, AT1G11520, emb2739, AT4G17740, ARAC5, GT13, AT1G05740, AT3G45820, AT3G53190, AT4G31340, AT1G01670, AT1G30470, AT1G08270, TLL1, AT2G18220, AT2G38950, HAP13,
XRCC3, SULTR1;2, LYM3, MEE27, BIR6, AT3G04485, AT4G22350, AT3G10810, MEE22, EMS1, MBD3, RRC1, AT1G11380, AT4G02550, AT3G53890, AT4G00234, SK21, AT3G58570, AT3G13510, scpl26, AT5G44970, SMP2, AT4G19400, AT3G10815, AT4G14290,
AT3G17500, AT1G24159, AT5G56430, AT3G10750, AT5G39250, AT5G38080, SVL2, UBP24, AT1G55830, SRT1, DIC3, FATB, AT2G37530, BT3, AT2G16270, AT2G01370, EXO70A2, UBP23, AT1G79075, AT5G64541, APK4, AT4G19930, AT5G15200, AT1G28307, UMAMIT4,
VDAC1, AT3G02760, AT2G35170, SUMO3, AT1G26490, AT3G13990, CDKD1;1, CKB1, AT3G13226, AT2G44510, AT4G23540, AT4G27875, NUP155, HCS2, KEA5, AT3G49900, PRR7, AT1G61280, AT5G10200, MAC3B, RPS10B, AT1G15002, TPX2, AT1G61020, dNK,
RHL2, AT4G08370, AT1G72416, AT1G07920, AT5G37870, AT5G37070, AT5G28465, AT3G01160, EXPB3, RECQSIM, AT1G74130, AT4G21020, RAT5, SAR3, TIM10, AT5G02815, ARV1, AT2G43300, AT2G27980, AT4G37210, AT2G25210, MIR162a, AT3G63070, AT5G28288, AT5G49580,
AT5G18200, ABCI21, DRP5A, AT1G80720, AT2G43460, AT2G32785, AT3G19615, RPC14, SEF, ELF4-L1, AT3G43340, AT4G22180, SP1L5, AT2G17785, NAC057, AT4G03295, AT1G01453, RPL27, FBH4, AT5G57200, AT5G16460, AT4G33890, CSP3, HIRA, AT1G55090,
MIR158b, AT3G25090, AT3G53860, AT2G09970, AT5G55750, AT3G28223, PDV2, AT3G17480, AT3G19440, AT5G15570, SUO, ATG2, AT2G42885, SEC1B, AT4G16141, SK1, STN1, ERA1, SNL6, AT5G22280, POLA3, AT3G52920, AT3G09085, AT1G34150, HT1,
AT2G19630, AT1G36730, GAD4, AT5G64680, HMGB3, NF-YB13, POLD3, AT3G52660, TFIIIA, AT5G06560, AT5G01090, GAI, AT5G20290, AT5G17110, AT1G76994, AT5G27330, AT1G14950, QWRF2, AT3G58676, AT4G15460, AT5G43410, UCH2, ARP, IPT2, AT4G22165,
AT5G39870, AT3G62370, AT1G31840, RSL4, AT4G23370, PLDALPHA1, AT1G48540, NRPA1, AT4G00160, AT2G27800, AT5G44860, AT2G04840, AT3G14710, AT2G21930, AT1G63210, PEPR1, MOS4, AT5G21050, AT4G12540, AT4G31790, AT2G04390, AT2G18740, AT3G02670, AT2G37240, AT2G20805,
AT5G07970, AT5G18390, RWP1, AT3G55750, AT2G03330, AT5G53640, EDL3, AT5G04600, AAE16, AT4G36960, CIP4, AT1G66510, AT4G23860, AT3G15460, AT3G20555, AT5G51370, SAMBA, AT3G46630, AT3G04050, WAK1, RH8, AT1G06923, RLK902, AT4G01460, AT5G65320,
AT1G46984, AT5G27715, AT5G25860, AT2G30940, AT2G35750, AT3G45830, EMF1, AT2G41840, FBH2, PMH2, LCR55, ROC3, PRT6, MTA, AT3G16220, SRD2, AT1G67430, AT2G06420, AT2G04930, AT5G03705, AT1G56555, AT2G22241, AT5G09210, AT4G01290, AT5G02920,
EIF3G2, AT1G77620, AT4G17390, AT1G32660, AT5G17070, RPF3, PHR1, AT5G05650, NRPB10, UGT71B8, AT3G55490, AT1G13010, AT1G21160, FBX2, THO2, PDF1.2c, AT2G03110, AT3G49000, MEF22, AT1G29720, AT5G27340, AT3G52210, AT5G27860, AT1G37007, AT2G18090,
AT1G62981, SEP4, MEE12, TPS13, AT3G30430, RGLG3, CXE18, AT5G13890, NAC2, AT2G05160, AT2G30925, AT1G09480, AT4G25210, AT1G73450, AT4G02110, ATERDJ3A, CARAB-AK-LYS, AT1G51650, AT3G51050, AT1G50575, COX19-2, LBD18, AT5G25757, PCN, AT3G52690,
DR4, AT4G13730, AT1G34030, AT1G03340, UBC1, SAC52, PMI2, AT1G02870, AT1G11925, AT1G64120, CAT9, PEP, AT1G31620, HCD1, RS27A, AT5G45510, AT1G57690, AT4G08800, AT1G13850, AT5G46550, INP1, AT1G18540, AT1G48460, AT5G42640, RAP74,
SNF4, AT3G02890, AT4G08730, AT1G79020, AT4G13720, AT3G51980, MIR394a, AT1G03935, AT1G70360, APC2, AT5G39540, PPR40, AT2G33280, AT4G10450, TCX2, AT4G25885, AT5G02590, AT4G13960, TTN9, AT5G44010, PMS1, CPK20, AT3G22700, AT3G23420, AGD9,
MC6, AT5G41920, AT2G25330, AT4G39756, AT5G24840, AT2G09990, MIR866, AT1G10650, AT4G19800, IAA16, AT2G41130, AT2G19320, AT3G16780, AT2G35430, AT1G31370, AT5G60390, AT4G14840, AT3G07500, RS2Z32, AT5G38386, TOM20-2, AT2G43280, THO7, AT1G35365, AT1G15870,
AT2G28990, EMB1030, CDKC;1, EMB975, SCL30A, PIPK11, AT5G35910, AT1G16000, SCRL26, MIR845b, AT1G11280, AT3G02560, AT2G37580, BGLU33, MIR775, AGL71, LACS4, AT2G11910, AT1G04350, SERAT3;2, AT5G36160, U1.5, AT1G59790, AT2G07640, SK11,
ROC1, AT4G29760, AT1G74280, RPE, AT5G13100, AT1G60200, AT5G15500, AT4G39672, TAR2, AT3G52630, AAP2, AT5G38730, AT3G57450, NRP1, AT2G35384, AT1G61540, AT1G09980, AT3G08943, ATSMC2, AT3G58450, PAT1, LOI1, RACK1C_AT, AT1G42440, AT3G13674,
AT4G09120, AT3G08960, AT2G01554, AT5G39580, AT5G42050, AT5G17100, DOF4.3, AT3G58330, CRK31, AT4G40042, AT1G55030, SHS1, ZIFL1, AT4G29920, AT1G76480, AT3G28330, AT4G18450, NOP56, AT2G39590, AT3G53430, LCR48, AT2G01300, IMPA-4, FAD7, AT2G16880,
ATCSLB05, ISU2, MSL5, IMB1, AT3G17570, AT2G44710, AT5G27300, AT4G39470, AT1G27400, AT4G34265, AT3G07310, AT1G75335, SD2-5, AT4G30310, AT3G52730, MYB36, AT5G46000, SNF7.2, AT5G19420, AT2G25625, ATFP8, AT3G43240, AT1G07440, BGLU31, AT4G00170,
OSB4, AT1G50880, AT5G40530, JKD, TPS11, FIB1, PUR7, EDA14, AT1G41920, AtRZ-1b, AT2G35387, AT2G30380, AT4G03728, TO2, CYCP1;1, AT3G03960, AT1G58090, AT3G44590, AT5G66980, SOB3, AT2G36160, NRT1:2, AT5G27490, AT1G50920, PYRB,
AT5G20160, AT4G15955, AT3G22710, AT3G58360, bZIP68, AT3G11160, AT2G47790, AT3G03060, AT1G15270, AT3G01010, AT5G26848, AT3G02080, AT4G18330, TON1A, AT5G56040, AT1G74055, AT1G43690, ZIP12, AT1G75960, LSH1, AT3G47342, PP2A-3, RBP47C, MEE57, sks9,
NF-YB3, AT1G50680, AT3G08947, AT2G31610, AT3G08620, PUT5, AT1G62010, AT1G29060, AT5G27290, AT4G29590, AT3G10970, AT3G62270, AT3G55690, AT2G31945, CYCA1;2, AT3G07110, AT4G23120, AT4G34670, UBC30, NF-YB12, VAMP724, AT4G31440, AT1G37010, TRM10, AT4G17950,
GLP7, AT5G27220, AT1G36060, AT5G12120, MYB92, AT1G14430, AT4G10290, AT3G07750, AT1G33250, CDC5, VHA-E3, AT3G28230, AT5G56369, GTA2, AT3G06710, DUO3, AT5G06120, FEZ, AT1G52300, SCRL5, AT1G19930, MIF2, AT3G55590, AT1G20110, BZIP17,
AT4G16162, AT5G50910, AT1G80880, AT4G12600, chx28, AT5G58005, COPT6, PPAN, OSB3, EBF2, AT5G43720, AT3G46840, AT5G01120, MYB27, AT5G40340, AT3G03880, AT1G35170, AT5G65860, AT5G18740, AT1G77460, AT5G08360, AT1G23100, AT1G72430, AT1G53542, AT3G54680,
AT1G68185, ADC2, AT1G10747, AT4G14385, AT5G22140, TOC159, AT4G37090, AT3G59170, AT1G68300, AT1G55928, AT4G15000, RALFL19, AT3G16370, AT3G25120, EDA41, AT5G13030, AT5G47510, MIR859, TOC75-I, AT3G26050, AT5G43590, MEE4, AT3G21000, AT5G19490, AT2G37520,
AT2G32850, AT2G24255, AT2G42670, FLA14, ACOS5, UBC31, AT1G80810, AT4G11400, AT5G25850, CIPK4, ATX1, AT3G53840, AT1G22230, AT2G44020, AT2G33410, EMB2296, DPMS1, MGT1, HAI2, AT3G47348, AT5G19480, SAE2, PYD4, IDD11, AT5G18190,
AT3G42140, AT1G32630, AT3G49510, EML3, RLK, RKD5, KEG, AT3G52350, AT3G09540, AT3G15356, AT5G44540, AT1G10300, AT3G06700, TOC34, AT1G13410, FRS3, AT1G80060, XIP1, AT5G46440, AT3G09510, GTE7, AT5G16060, AT2G47670, AT4G08151, ATSERAT3;1,
AT3G20230, AT5G65170, TRZ4, AT1G22720, AT2G18860, AT2G43640, ACR5, AT1G77030, AT5G46900, Cpn60beta2, AT2G37070, AT5G43730, AT1G19860, AT2G26130, SRFR1, AT5G40630, PIN7, AT1G28080, AT1G43810, AGL33, AT5G55600, AT3G49450, AT4G15260, AT5G64816, KIWI,
AT5G47160, AT3G21100, AT4G25870, AT2G45780, AT5G53440, AT4G34660, AT2G14000, AT4G08740, FAR1, AT1G65130, RHF2A, AT1G09590, FH4, MEI1, RTE1, LSM6A, EMF2, AT1G54550, AT4G02450, AT4G33800, AT1G20520, AT3G57340, RGA1, AT3G57320, AT2G47210,
AT3G53650, AT1G53541, ATPQ, AGO4, MIR164a, AT1G09550, AT5G49220, AT4G15010, MIR159b, TSC10A, ELF6, ATCOAE, AT1G31870, AT3G46210, PRORP1, DDB1B, AGL16, AT2G19340, DET3, AT5G01740, AT3G27050, AT5G22480, AT3G46950, AT3G07055, AT5G21280,
AT4G17080, AT4G29420, AT2G34480, AT3G50850, MKK10, AT1G62160, ATG8D, AT5G16680, AT5G18380, AT1G20220, AT1G80910, AT3G03670, AT4G10750, AT2G14460, AT4G12750, AT1G73480, TSK, AT2G10340, AT5G56900, NUP1, AT5G56560, AT4G09110, AT3G04920, AT5G05965, MBD9,
MIR864, AT3G11380, AT3G28918, NRB4, AT1G22010, AT2G28540, RBL4, IPP2, AT1G15280, AT2G04220, AT1G08400, AT1G17400, AT1G06645, AT3G19890, AT1G75717, ORG1, AT3G11100, GB1, AT5G40155, AT3G22920, AT5G36240, AT2G35470, AT5G49200, AT3G10060, AT5G43725,
Cpn60beta3, AT5G13520, AT1G18850, AT3G04840, AT3G53470, SPPL5, AT1G51670, BTF3, AT5G49060, AT2G42140, AT4G35880, MIR172c, NOA1, AT2G33370, AT4G17483, CHAL, RSH4, AT1G76940, TOPP8, AT1G01800, AT5G59945, AT3G04480, RBL, AT1G31835, CAF2,
AT4G24760, AT2G23530, AT4G20820, AT1G64130, LACS9, AT1G11100, DSK2, AT2G28920, AT4G10390, CLE27, UCNL, AT4G30900, AT5G03380, AT4G17200, ESD4, COP1, PIRL3, AT5G11980, AT1G74270, AT5G43200, BGLU3, AT5G16300, RMA2, AT4G31930, AT4G16765,
PDE149, TCP5, GRF5, AT5G16610, RIPK, AT1G75860, ZIM, GCP1, AT1G08410, CKS, AT1G67160, AT5G03000, AT5G05050, GNC, ATJ6, AT2G40802, AT5G37040, AT2G31600, MEA, AT2G25280, AT4G04190, TIF3H1, AT1G52490, LBA1, AT3G52100,
SPI, AT3G07150, NUC-L1, MMH-1, AT3G04950, AT1G74820, AT3G59800, U1A, AT3G42380, NRPC1, AT2G20950, AT1G73810, FRI, NUDT6, SHM7, AT2G10930, OFP18, AT4G27680, AT5G65274, AT2G25590, AT5G04970, AT5G27010, AT4G09440, CHR5, AT3G53680,
AT5G07980, GLR1.1, AT1G72350, LPPgamma, AT3G05060, AT4G39590, AT4G18905, ALAAT2, ASF1B, TTA2, AT1G11470, AT5G54855, SPP1, AT2G43670, WIN2, ATRZ-1A, PUM1, AT2G22370, PP2-B10, AT1G33870, AT4G14165, ABCB16, AT1G66490, UBP20, AT2G17350,
AT4G17616, AT1G19740, BLOS2, AT4G10970, AT1G32928, AT4G38780, AT5G53270, AT5G35470, AT3G49350, AT1G49250, PEX3, LSM1B, AT1G74300, AT3G47080, AT2G22060, AT1G11110, AT3G56020, AT5G46840, AT2G40360, AT5G65495, CLPS5, AT3G20890, AT3G21475, AT4G32375, AT1G55070,
AT1G48180, AT3G11165, AT2G03180, AT2G35747, AT5G19500, AT1G75870, MIR776, AT4G01020, AT5G15948, AT4G37110, XTH30, ROC5, AT5G17740, AT2G45700, AT5G27110, IRX1, AT3G51644, LIP2, SCRL23, CRT1a, GP ALPHA 1, HB-7, AT2G24060, LD, GATA27,
TFIIB, AT3G62900, AT4G30750, AT1G31270, AT3G10974, AT3G16040, SETH5, AT5G56390, ATG3, AT4G04940, AT3G14910, AT1G13000, AT4G27740, AT5G25450, NFD5, AT4G21950, AGL81, IRE, AT1G09690, AT1G79150, ATATH8, SK13, RPL16A, RANGAP1, RALFL27,
AT1G62150, AT5G08230, AT2G37435, AT5G16070, TRM28, HSFA6A, AT2G27710, ATHSRP54A, AT3G04540, AT3G01890, RBP47B, AT1G10652, AT5G42223, AT5G40470, AT5G56910, VPS20.2, AT5G40382, AT2G44250, HMG2, AT3G02420, GLX2-4, AT1G62770, AT5G06520, PNC2, AT4G12590,
IWS2, AT5G03220, AT1G53010, TIL2, AT5G39630, HDA7, AT5G32450, AT5G56370, AT2G14850, AT3G09080, AT1G75210, AT1G63205, AT2G07687, NUA, AT5G41774, AT4G19645, AT1G43140, AT1G24090, AT4G11590, AT3G47610, GSTF7, AT4G38870, ASN3, FBS3, KCS9,
AT1G03370, AT3G47190, AT4G02160, AT5G63640, ABF4, AT3G05070, AT3G04640, AT1G48090, AT1G14315, AT3G50860, MEK1, G2484-1, EMB2271, MAP3KA, AT3G01170, AT4G33420, ASN2, AT5G54148, NTL9, AT2G38365, EDA1, DUF 10, AT3G03030, AT2G04235, TAFII21,
LIG1, SULTR1;3, AT5G23340, ISU3, ADK, LCR11, BGLU32, AT3G20885, RAPTOR2, AT1G07160, MSH1, LOB, AT3G17100, CHR4, AT5G01230, AT4G26965, AT1G24230, GSTU16, EMB2001, AT3G59230, AT4G11430, AT3G59350, AT5G65400, DDB1A, AT1G09800,
CYP71A14, EIN2, ZFP10, AT3G44980, SKP1, AT1G70190, AT4G18820, AT5G59060, AT3G19740, EDA16, AT4G08967, AT3G61035, AT1G13630, AT3G57157, AT2G02660, ABCF2, AT4G10260, AT1G65907, AT2G43660, AT3G04650, MUB1, AT4G34800, AT3G49100, IM, AT3G43590,
AT5G06165, PME31, AT1G54850, AT3G22230, IMPA-7, AT2G42730, AAC1, AT5G06440, AT5G43210, AT2G25670, AT1G36922, AT1G24240, PRH75, LSM8, PRXCA, AT3G05560, AT1G18745, AT1G64210, AT1G67120, PHT3;1, MMT, AT4G32800, NPSN12, AT3G13280, AT2G39390,
AT1G43666, NIC3, PDLP4, AT3G10530, AT3G20200, AT3G01311, PUP5, DCP1, LPA1, AT3G09860, CKS2, AT1G67455, AT1G41880, JAG, ATSTE14B, AT4G09040, AT1G74510, AT3G19970, AOX1B, AT5G63550, AT3G53294, EBF1, AT1G08360, NDPK1, AT3G57310,
AT4G24805, AOX2, SCAMP5, AT3G47347, AT5G09340, VAMP714, AT4G17430, U49.1, AT5G25440, RPS13A, AT5G03970, AT5G40800, PAD1, AT1G54610, AT3G56420, TRE1, ATPMEPCRC, AT4G16550, AT2G04850, AT2G35382, AT5G09880, AT1G74580, AT5G08220, AT1G75530, AT2G16940,
AT1G13040, AT5G04310, AT5G40275, AT5G66540, AT4G12850, AT3G12860, LOH1, AT1G72820, AT5G01881, SR34, AT1G32650, AT1G46840, AT2G01818, LBD28, AT1G62410, AT3G13275, SFR6, AT2G34210, AT5G16930, AT1G06450, AT3G55350, POK, PCNA1, AT5G46170, ERF1,
LBD35, MIR824, AT5G62300, SCPL19, AT5G33370, AT5G53150, EFS, QQT1, NRPE3B, AT4G12840, AT5G11470, AT1G31550, AT5G16870, AT1G29670, BGLU28, AT1G32610, AT1G19470, AT5G57460, AHL18, AT1G70518, AT1G50690, AT4G30800, AT3G48810, AT4G36680, CYB-1,
AT2G18110, AT1G27135, ASE3, AT3G13228, AT3G57000, HSP60, AT2G42650, AT1G64628, XDH2, EIF3A, AT5G41310, AT3G05430, AT1G11608, AT1G49140, AT3G21130, AT1G06440, AT5G15950, AT2G38450, AT5G03230, ABCE3, AT3G50764, RPL27AB, AT2G14830, AT5G19030, AT5G64640,
AT4G15020, AT4G31050, LBD39, AT3G45210, AT5G60615, AT5G16567, AT3G61690, CDC20.5, AT5G19890, AT2G10608, AT1G33970, NAC101, MGT6, AT2G04650, MIR159a, RLP14, AGL89, AT3G02430, AT3G27150, AT1G69470, AT5G53048, MEE40, AT2G42510, GRF12, AT5G48680,
AT5G66970, AT2G04740, AT4G35589, AT3G17626, AT5G25520, SLO1, ARPC1B, AT5G23535, AT5G47950, AT1G80890, TPR5, AT4G27435, AT3G53690, AT5G44345, AT3G24615, AT5G25270, MPPBETA, AT1G59950, JLO, AT4G02005, AT2G34910, AT1G10690, AT3G12650, AT3G61715, SBP1,
AT3G63510, AT4G19590, EIF4A-III, EP1, AT5G50915, AT3G01313, AT4G35810, IBR5, MIR407, THH1, AT2G24140, AT4G00320, AT4G00467, AT2G23890, AT5G55980, AT5G41500, HB28, AT4G24550, AT3G17550, AT5G14290, AT1G43005, EDA25, AT1G26460, AT5G27510, AT5G27230,
ASL1, AT4G01355, MIR402, AT3G21120, AT2G38920, NAC006, MLS, AT2G47570, bHLH39, AT2G34950, AT1G12100, FKBP53, YUC10, AT5G08050, AT5G38210, NPX1, AT4G33130, AT3G49030, AT1G08280, IAA12, LTL1, AT2G01023, AT2G18720, AT5G64150, AT4G10596,
AT1G54290, AT3G63240, AT3G51690, AT1G36732, AT4G39750, WRKY51, AT4G26170, AT1G60783, AT1G20100, AT5G42320, CPK18, HON4, AT1G23150, AT2G32050, AT1G79300, AT3G60780, AT1G44191, AT5G48500, AT2G20930, AtMT4a, AT1G35400, MAF1, AT4G32990, AT4G40065, SMU1,
AT1G74453, AT4G18110, AT4G34215, MET1, RPN12b, Tic20-IV, CML38, AT3G24614, AT3G56550, UBC22, AT1G59675, ACBP1, AT5G51300, MAP70-3, WRKY6, PnsB3, AGL55, AT1G43770, AT1G53710, DRB2, AT1G77230, GA2OX2, STP7, AT2G29220, AT5G07400,
MKK8, CKA3, AT5G40880, AT3G20240, AT1G21090, AT4G19730, FLC, URO, CYP71B31, AT3G46220, AT1G33530, AT3G30705, DBP1, MAF3, AT2G47340, AT5G55720, AT3G21805, AT2G24410, AT5G46610, AT5G60990, AT1G64510, AT4G14530, SEP2, AT4G10790, AT1G21738,
AT5G08110, AT1G06710, GSTU7, AT1G69420, AT5G19510, AT1G47813, AT3G03726, AT2G21570, AT2G46192, MSL4, AT1G63080, HAC2, TGH, AT3G46370, AT3G10820, AT1G65140, MBF1A, AT1G64563, AT4G17440, AT2G33300, CA2, AT1G32720, AT5G61670, AT5G55270, AT4G29030,
AT1G59550, AT2G42550, SHT, DIS1, AT5G44250, RFC1, PAS1, HAC4, ANT, AT5G18720, AT1G21790, AT3G09850, ISU1, ZAT, CXE16, MYB7, PUM23, GN, BRK1, AT1G32580, AT4G12760, AT1G07170, AT1G43320, DDL, AT1G66540,
AT4G20340, AT5G25290, ATG18H, AT4G00651, AT5G54480, WDR55, CYP81K2, AT1G14640, NRPB4, AT4G20330, AT3G13580, AT5G46310, ABCF1, AT2G16620, AT2G36261, AT5G53486, AT3G01326, AT3G49645, AT4G04980, AT3G16820, AT1G44770, AT3G49740, ZIP10, D6PK, AT4G39753,
RPL24A, AT3G49080, UBQ7, APPB1, AT5G53880, AT3G01620, AT5G09840, AT1G62240, NSF, PMSR4, CSK, AT1G66850, AT3G53870, AT3G63380, AT2G19080, AT4G02310, AT1G48405, AT4G22320, BCAT3, AT1G01150, AT1G63190, AT5G64190, AT4G23670, AT4G33970, AT3G20490,
AT5G47480, AAE15, AT5G67630, TRM11, AT4G36850, CPL1, AT5G52770, AT1G61990, AT5G22810, AT4G09450, AT2G44030, SNOR77, AT1G14680, AT4G23960, AT4G13190, AT2G35742, MIR779, GIL1, SWI3C, TASIR-ARF, AT4G11630, IPK2BETA, AT3G55600, PMM, AT2G28330,
VSR7, AT5G60130, AT5G56410, AT5G67510, AT2G18190, AT2G03610, ZIP3, AT5G65820, ATL5, HIPP20, AT3G42630, RAP2.10, AT1G11320, PRX52, AT1G09470, ABCI1, AT3G24820, MIR400, SUS2, AT1G71370, AT5G44150, AT1G12830, AT5G24070, AT1G59690, AT3G46300,
SAL1, AT3G23260, AT4G10800, AT5G10910, AT4G14342, RAC10, AT1G23560, KCS16, AT5G54850, AT2G16220, IBM1, ERF15, XTH1, NET2C, TPR2, AT3G51410, ATKRS-1, AT5G45760, ACX2, MIR158a, AT3G55680, AT1G32420, UPM1, AT1G72800, AT1G63206,
AT3G24830, FUS3, AT3G45555, AT4G38940, AT5G53070, TUB4, AT4G26280, AT3G55540, AT3G60770, ftsh9, AT3G28870, RRG, AT3G42628, AT3G17845, AT3G05725, AT2G36930, ULP1D, ANK, AT4G05553, AT4G00238, AHBP-1B, AT5G53680, CRK8, MIR172d, AT5G03710,
AT5G65305, CCT, AT3G07030, AT5G13917, AT3G17540, A/N-InvA, AT4G30880, AT3G01015, AT3G13677, AT1G11765, AT3G60245, AT2G17860, RUB1, AT1G26500, HDG4, AT3G59940, AT2G34160, AT1G45207, AT5G13350, AT5G64220, PCL1, AT3G55940, AT4G29620, AT2G14285, AT1G57570,
AT4G13575, LCR28, AT1G50040, AT3G03920, AT5G04320, AT1G11510, AT4G14320, AT4G20100, AT3G26950, AT5G44350, AT1G12015, AT1G21530, AT4G17990, MIR172b, AT1G79950, AT5G22791, AT2G26970, BBX12, AT3G58560, CCR1, NSN1, AT4G05080, PPX2, AT5G05240, AT2G38590,
RA-5, MIR166a, AT1G20150, AT4G33380, AT1G68568, AT4G08940, AT3G07640, AT3G19370, TRX5, AT5G24940, AT1G28180, AT1G54300, AT4G16200, AT4G03010, PTAC6, AT1G28700, ERF10, AT1G04030, AT3G41761, smB, AT4G20920, AT4G05250, AT3G02200, MINE1, AT5G51220,
AT3G29170, ECT7, AT3G02790, ATG6, AT3G07730, AT3G13310, AT4G13620, ASIL1, AT3G49440, YLS8, AT1G32140, BST1, AT3G19880, VIM3, AT5G33390, CHX6A, AT1G30240, AT3G43500, HEC2, AT4G25730, AT2G40450, AT1G48700, RCY1, AT3G50200, IDH-III,
RMI1, FAP3, AT4G16045, AT1G22950, MTM1, AT2G04622, PMAT1, AT2G38180, AT3G01270, AT5G52940, VCR, AT5G07310, AT3G46420, AT3G51720, EIF3G1, AT1G64600, SDIR1, NRPB1, AT4G04790, AT3G17560, AT5G04238, AT3G20360

Regulon: TRB2 binding targets
Family: MYBrelated
Product: Homeodomain-like/winged-helix DNA-binding family protein
GEO sample: GSM1925531
